Set: INTEGUMENT
Species: Homo sapiens
Database: Enrichr library TISSUES Experimental 2025
Set type: genes or proteins expressed in a tissue or cell type
Resource: https://tissues.jensenlab.org/Search

Genes (1637):
A2ML1 AADACL2 AARS1 ABCF3 ABCG4 ABCG5 ABRA ACAD11 ACAD9 ACHE ACKR1 ACO2 ACOT6 ACP5 ACSL6 ACSM4 ACTR10 ADAD1 ADAM29 ADAMTSL5 ADGRF4 ADGRG3 ADGRG4 ADGRG5 ADGRG6
ADIG ADIPOR1 ADM2 ADRM1 AGAP2 AGBL1 AGBL2 AGRP AHNAK2 AIM2 AIRE AK3 AKAP1 AKT1S1 ALAS2 ALG13 ALLC ALYREF AMOTL1 AMY2B ANAPC16 ANGPTL6 ANKH ANKLE2 ANKRD12
ANKRD13A ANKRD13D ANKRD20A1 ANKRD28 ANKRD30A ANKRD33B ANKRD34B ANKRD34C ANKS4B ANP32B ANXA1 ANXA9 AP1M1 AP1M2 AP2M1 AP2S1 AP3M1 AP5Z1 APH1A APLP2 APMAP APOD AQP11 AQP3 AQP9
ARAF ARF3 ARF4 ARFGAP2 ARHGAP12 ARHGEF19 ARHGEF28 ARHGEF38 ARID1B ARIH2 ARL4A ARL6IP4 ARL6IP5 ARL6IP6 ARMC8 ARPC1A ARPP19 ARRDC3 ASIC2 ASRGL1 ASTL ASTN2 ASXL1 ATG4B ATIC
ATP5F1A ATP5MC3 ATP5ME ATP5MF ATP5MK ATP5PF ATP6V0C ATP6V0E1 ATP6V1D AUP1 B4GALT2 BABAM2 BACE2 BAG3 BAIAP2L2 BAIAP3 BARHL1 BCAS4 BCKDHA BEGAIN BEND4 BET1L BEX3 BHLHA9 BHLHE23
BICC1 BICDL2 BIRC7 BLCAP BLM BLVRA BLVRB BNIP3L BNIPL BRDT BTBD8 BUB3 C1QL2 C1QL3 C1QTNF2 C2CD4B C4BPB CA7 CABLES1 CABP1 CABP5 CABP7 CACNA1E CACNB3 CACNG1
CACNG5 CALHM3 CALM2 CALML3 CALU CAMK1D CAMK2N2 CANX CAPN2 CAPN6 CAPNS1 CAPRIN1 CARD8 CARTPT CASP14 CASTOR2 CATSPERB CATSPERQ CAV1 CAV2 CBY1 CCDC12 CCDC124 CCDC137 CCDC141
CCDC158 CCDC159 CCDC160 CCDC172 CCDC184 CCDC198 CCDC3 CCDC40 CCDC6 CCDC68 CCDC89 CCDC91 CCL19 CCL21 CCN5 CCNG1 CCNL2 CCNT2 CCR3 CCR9 CCT3 CCT7 CD151 CD207 CD2AP
CD52 CD81 CD9 CDC123 CDC25A CDC25C CDC42BPB CDCA7 CDH12 CDH20 CDH4 CDH9 CDSN CEACAM4 CEBPB CECR2 CELSR1 CENPE CENPI CES5A CFAP157 CFAP299 CGREF1 CHCHD2 CHD4
CHMP2A CHRAC1 CIAO1 CIAO3 CIMIP2A CINP CIRBP CIRSR CITED1 CITED2 CKAP4 CKMT1A CKMT1B CKS1B CKS2 CLDN6 CLDN9 CLEC4C CLEC4D CLIC1 CLIP4 CLN6 CLPTM1 CLSTN3 CMIP
CMTM2 CMTM6 CNBP CNDP2 CNN2 CNOT11 CNOT12 CNOT7 CNTD1 CNTF CNTN5 CNTROB COG7 COL20A1 COLEC10 COMMD6 COPG1 COPG2 COPS5 COQ8A CORO1C COTL1 COX5A COX6B1 COX7A2
COX8A COX8C COXFA4L2 CPA5 CPEB2 CPSF1 CPSF3 CRABP1 CRABP2 CREBBP CRELD1 CRISPLD1 CRYBA2 CS CSDC2 CSNK2B CSRNP3 CST9 CT83 CTDSPL CTNNA1 CTXN1 CUTA CUX2 CWC25
CXCL16 CYB5R2 CYBRD1 CYFIP1 CYP26B1 CYP2R1 CYP3A5 CYP46A1 CYP4B1 CYP4F12 CYSRT1 CYTH1 DACH2 DAD1 DAPL1 DAXX DCAF11 DCAF15 DCAKD DCC DCD DCDC2C DCHS2 DCN DCT
DCTN1 DCTN2 DDAH2 DDIT4L DDO DDR1 DDX23 DDX39B DEFB125 DEFB131A DEGS2 DGAT2 DGCR8 DGLUCY DHCR24 DHCR7 DHH DHRS2 DHRS4L2 DIP2A DIRAS2 DISP3 DLX2 DLX4 DMRTA1
DMRTA2 DMRTC2 DNAH10 DNAI1 DNAJC21 DOK4 DPAGT1 DPF2 DPPA2 DPT DPYSL4 DRAXIN DRC11 DRC7 DRD1 DROSHA DSTN DTD1 DTWD1 DUOX1 DUOXA2 DUS1L DUSP15 DYM DYNLL1
DYNLL2 DYNLT1 ECHS1 ECM1 EDAR EEF1D EEF2 EFCAB10 EFCAB3 EGLN1 EHMT1 EIF1AX EIF2S3B EIF3CL EIF3F EIF3G EIF3J EIF3K EIF4A2 EIF4A3 EIF4B EIF4G1 EIF4H EIF6 ELMOD3
ELOB ELOC ELOVL4 EMB EMC4 EMC9 EML3 ENDOU EPB41 EPHA10 EPHA6 EPHB2 EPS15L1 ERLIN1 ERLN ERMP1 ERP29 ESD ESR1 ESRP2 EVX2 EXOC7 FABP4 FABP5 FAM133A
FAM177A1 FAM186A FAM204A FAM227A FAM234A FAM47E-STBD1 FAM76B FAM78A FAM78B FAM89A FAM9B FAN1 FARP2 FAT2 FBL FBXL18 FBXL6 FBXO25 FBXO3 FBXW4 FCRLA FFAR3 FGF11 FGFBP1 FGL1
FHIP2B FHL5 FIGN FIS1 FKBP3 FKBP5 FLACC1 FLG FLOT1 FLT3 FOXD3 FRMPD4 FRS3 FSIP1 FSIP2 FSTL1 FUS FUT4 FXYD5 FYTTD1 FZD9 G3BP1 GAA GABARAP GABRA2
GABRA4 GABRP GAL3ST4 GALNS GALNT8 GAMT GAREM2 GARIN1B GARIN5B GARIN6 GASK1A GATA4 GATA6 GBA1 GCSAML GDF10 GEMIN4 GGA2 GJA1 GJB4 GJC3 GJD2 GJD4 GLIPR1L2 GLO1
GLOD5 GLT6D1 GLYATL2 GLYR1 GM2A GMNC GNAI3 GNPAT GOLGA8A GOLPH3L GPAA1 GPC6 GPER1 GPR135 GPR139 GPR150 GPR160 GPR161 GPR173 GPR21 GPR3 GPR31 GPR62 GPR87 GPRIN1
GPS2 GRAMD1C GRHL2 GRHL3 GRK7 GRM5 GSC2 GSE1 GSG1L GSTO1 GTF2A2 GTF2H2C GTF2H4 GTF2H5 GTF3C5 GUCY2C GUCY2F GUK1 GVQW3 GZMB H1-1 H1-3 H1-4 H2AC12 H2AP
H3-3B H3-4 H3C13 H3C7 H4C7 HACL2 HAL HARS1 HBA2 HCRT HDAC10 HDAC11 HDGF HDX HEATR9 HEXB HEY2 HHIP HIGD1A HINT2 HIP1R HLA-A HLA-B HLA-C HLA-DQA1
HLA-DRB1 HLA-DRB3 HLA-E HLF HMG20B HMGB1 HMGN4 HNRNPA1 HNRNPA2B1 HNRNPAB HNRNPC HNRNPD HNRNPH2 HNRNPK HOXB9 HOXD12 HRH4 HSBP1L1 HSD17B12 HSF1 HSP90AA1 HSP90B1 HSPA1A HSPA1B HSPA5
HSPA9 HSPB8 HTR1D HTR1F HTRA1 IDH3A IDS IER3 IFITM2 IFITM3 IFT20 IGF2BP3 IGFL2 IGSF11 IGSF22 IGSF8 IKBKG IL1A IL1B IL1RAPL1 IL2 IL22RA1 IL36RN IL4I1 IL5RA
IL7R ILF2 ILRUN IMP4 IMPDH2 INCA1 INKA1 INO80B INTS1 INTS8 IP6K2 IQCJ IQGAP1 IRAK1 IRAK1BP1 IRS4 ITGA11 ITGB1 ITGB6 ITPRIPL1 ITPRIPL2 ITSN2 IVL IZUMO3 JAG1
JDP2 JMJD8 KANK1 KANK4 KANSL2 KARS1 KATNBL1 KCNE1 KCNE3 KCNE5 KCNJ10 KCNJ6 KCNJ8 KCNK7 KCNMB1 KCNQ3 KDM2B KDM3B KDM4C KDM6B KHDC3L KHDC4 KHNYN KIAA1217 KIAA1549
KIAA2013 KIF14 KIF21B KIF25 KIFC2 KLF13 KLF3 KLF4 KLF8 KLHL14 KLHL21 KLHL31 KLHL36 KLK10 KLK8 KLRG2 KMT5A KNTC1 KRCC1 KRI1 KRT1 KRT10 KRT13 KRT19 KRT2
KRT24 KRT33A KRT33B KRT34 KRT36 KRT37 KRT38 KRT40 KRT5 KRT6A KRT6B KRT6C KRT82 KRT83 KRT86 KRTAP23-1 KRTCAP2 KRTDAP KSR1 KTN1 KXD1 LAMP5 LAMTOR4 LAMTOR5 LANCL3
LAPTM4B LARGE2 LBX2 LCE2A LCE2B LCE2C LCE2D LCE3D LDHAL6A LDLRAD4 LEKR1 LGALS1 LGALS7B LGI1 LGSN LHFPL3 LHX1 LHX2 LHX6 LIN28A LKAAEAR1 LLGL2 LMNA LNP1 LOC102724023
LOXL4 LPAR6 LRAT LRFN2 LRIT3 LRP11 LRRC18 LRRC26 LRRC37B LRRC43 LRRC47 LRRC4B LRRC53 LRRC73 LRRC74A LRRIQ4 LRTM1 LSM1 LSM14B LTB4R LTBP4 LTO1 LUC7L LY6E LY6G5B
LYPD1 LYPLAL1 LYZ LZTS2 M1AP MAGEA3 MAGEA6 MAGEC2 MAGED1 MAN1B1 MANF MANSC1 MAP3K4 MAPK4 MAPK8IP1 MARCHF10 MCCC2 MCCD1 MCF2 MCHR1 MCIDAS MCM10 MCM3AP MCM5 MCOLN1
MCTS1 MDH2 MDM4 MED11 MED14 MED23 MED25 MED4 MEGF10 MERTK METTL21C METTL23 MFAP4 MFSD6L MGST3 MIA3 MICALL1 MICOS10 MIF4GD MINK1 MKX MLLT6 MLXIP MMP10 MMP12
MMP16 MN1 MOB3A MOCS2 MOGAT1 MORC3 MORF4L2 MOV10 MPHOSPH6 MPP7 MPPE1 MRFAP1 MRGPRD MRGPRE MROH2A MRPL23 MRPL42 MRPL43 MRPL52 MS4A10 MS4A14 MS4A3 MSMP MSTN MSX1
MT1A MT1E MT1G MT1X MTA2 MTCH1 MTCH2 MTFR1L MTIF3 MTUS2 MUC16 MUC5B MYCL MYD88 MYL6 MYL6B MYO18B MYO1D MYOCD NAA38 NAA50 NACA NAE1 NAP1L1 NAXE
NCAPH2 NCKAP1 NCOA5 NDRG1 NDST2 NDUFA10 NDUFA6 NDUFB4 NDUFB5 NDUFB6 NDUFC1 NDUFS4 NDUFS5 NECTIN3 NELFA NELFCD NEURL1 NEURL1B NFIX NFYB NFYC NHERF4 NHP2 NINJ1 NIPAL2
NKX3-2 NLRC5 NLRP11 NLRP4 NLRP7 NME2 NME3 NME4 NMNAT2 NOBOX NODAL NONO NOP53 NOP58 NPIPA2 NPIPA5 NPIPA8 NPIPA9 NPM1 NR2C1 NR2F1 NR5A2 NRIP3 NSFL1C NSMCE2
NSUN2 NT5DC3 NT5DC4 NTN3 NTNG2 NUCKS1 NUDC NUDT14 NUMA1 NUP188 NUP210L NUPR1 NUSAP1 NUTM1 NVL NWD1 NWD2 NXPH1 OBP2A OCIAD2 OR10Q1 OR1Q1 OR2D3 OR2M4 OR4C3
OR4K15 OR4X2 OR51G1 OR51M1 OR51T1 OR6B1 ORAI1 ORM1 ORMDL1 ORMDL2 ORMDL3 OSTC OTP OTUD6A OVOL3 OXCT2 OXLD1 OXR1 P4HB PABPC1 PABPC1L PADI3 PAF1 PALLD PALMD
PAMR1 PAPOLB PAPSS1 PAX6 PAXX PBRM1 PCBP1 PCBP2 PCCA PCDHA6 PCDHB1 PCDHB10 PCDHB12 PCGF3 PCIF1 PCMTD1 PCMTD2 PCNP PCNT PCSK4 PDCD1LG2 PDCD2 PDE11A PDP2 PDZD9
PDZRN4 PEG10 PEX19 PEX5 PFKP PGAP3 PGRMC1 PHACTR3 PHAX PHF11 PHF14 PHF2 PHKG2 PHLDB3 PHYKPL PI3 PIAS1 PIH1D2 PIK3R2 PITX1 PLA2G4E PLA2G5 PLA2G6 PLAAT2 PLAAT5
PLBD1 PLCH2 PLD4 PLEKHB1 PLEKHG3 PLEKHG4B PLEKHH1 PLIN3 PLPP2 PLRG1 PLS3 PLSCR5 PLVAP PLXDC2 PLXNA3 PLXND1 PMCH PNMA3 POGZ POLD2 POLD4 POLE POLR2B POLR2C POLR2L
POLRMT POMP POPDC3 POU2AF1 POU3F1 POU3F4 PPARG PPEF1 PPEF2 PPIB PPID PPOX PPP1R12C PPP1R16A PPP2CA PPP2R3A PPP2R3B PRDM5 PRDM8 PRDX1 PREB PRG2 PRMT1 PRMT8 PROKR1
PROKR2 PROM2 PRR15 PRR15L PRRX1 PRTG PSMB1 PSMB5 PSMB6 PSMB7 PSMB8 PSMC2 PSMC6 PSMD2 PSMD4 PSME2 PSPC1 PTBP3 PTCH2 PTCHD4 PTGES PTGS1 PTP4A1 PTPN2 PTPRQ
PTPRR PTPRS PUF60 PURG PXT1 PYGO2 PYM1 QARS1 RAB12 RAB24 RAB38 RAB40C RAB41 RAB43 RAB6A RAB6C RAD9A RAET1E RALGAPA2 RAN RAP1B RAPGEF2 RARG RASGRF2 RASSF1
RBBP7 RBFA RBFOX2 RBIS RBMX RCC2 RCE1 RCOR3 RDH12 REP15 RESP18 RFC2 RGL2 RGMB RGS14 RGS2 RHBDF1 RHBDL1 RHCG RHEX RHOV RHPN2 RIBC1 RIC3 RIMKLA
RIMS2 RLN3 RMP64 RNASE9 RND3 RNF150 RNF185 RNF20 RNF220 RNPC3 RNPEP ROBO1 ROMO1 ROPN1L RPL10A RPL10L RPL13A RPL14 RPL22 RPL22L1 RPL23 RPL26 RPL27 RPL27A RPL28
RPL29 RPL3 RPL31 RPL32 RPL35 RPL35A RPL36A RPL36AL RPL37 RPL37A RPL39 RPL5 RPL6 RPL7L1 RPN1 RPN2 RPS12 RPS13 RPS14 RPS15 RPS16 RPS18 RPS19 RPS2 RPS20
RPS21 RPS23 RPS25 RPS27 RPS27L RPS3 RPS3A RPS4X RPS5 RPS7 RPSA RSL24D1 RSPH10B RSPH14 RTF2 RTL4 RTN4 RTP3 RTRAF S100A5 S100A7 S100A7A S100A8 S100A9 S100Z
SACK1G SACK1H SAMD14 SARAF SARNP SAXO5 SCAMP4 SCARB2 SCCPDH SCN2B SCOC SCTR SCUBE3 SDHD SDR16C5 SDSL SEC11A SEC11C SEC31A SECISBP2 SELENOF SELENOI SELENON SELENOO SELENOW
SEMA3E SEMG2 SENP7 SENP8 SEPTIN9 SERBP1 SERF1A SERF2 SERGEF SERPINA12 SERPINB3 SET SF3A2 SF3B1 SF3B2 SF3B6 SFI1 SFRP2 SGMS1 SGO1 SGSH SGTA SH2B1 SH2D1B SH2D5
SH3BGRL3 SH3BP2 SHISA6 SHMT2 SIDT2 SIGLECL1 SINHCAF SIRAL2 SIX4 SLAMF9 SLC12A9 SLC13A5 SLC16A10 SLC17A3 SLC22A24 SLC25A18 SLC25A27 SLC25A39 SLC29A2 SLC2A10 SLC2A11 SLC34A2 SLC35A1 SLC35B2 SLC35F6
SLC35H1 SLC37A2 SLC38A2 SLC39A5 SLC39A9 SLC41A2 SLC44A1 SLC45A2 SLC4A9 SLC51B SLC5A7 SLC6A5 SLC6A7 SLC6A8 SLC71A1 SLITRK5 SLX4IP SMAD9 SMARCAD1 SMIM7 SMNDC1 SMOC1 SMTNL1 SNAI1 SNAPIN
SNRNP35 SNRPB SNRPN SNURF SNX21 SNX24 SNX33 SNX9 SOWAHB SOX2 SOX21 SOX8 SPATA17 SPATA9 SPCS2 SPINT2 SPNS2 SPRR1B SPRR2B SPRR2D SPRR2E SPRR2G SPTBN2 SPTSSB SPX
SQSTM1 SREBF1 SRGAP1 SRI SRP14 SRP9 SRSF1 SRSF2 SRSF9 SSBP1 SSBP2 SSBP3 SSMEM1 SSNA1 SSR2 SSR3 ST3GAL6 ST6GALNAC1 ST7L STAC STARD8 STAU1 STAU2 STC2 STK25
STK26 STK33 STRN4 STX8 SUCLG1 SUGP1 SUMO1 SUPT6H SURF4 SYMPK SYPL1 SYPL2 SYT5 SYT6 TAAR1 TAF1C TAFA2 TAGLN2 TALDO1 TANC2 TAS1R1 TAS2R42 TAX1BP1 TBC1D17 TBCA
TBCD TBX10 TCEA3 TDRD1 TEDC2 TEKT2 TENT2 TESC TESK1 TEX13B TEX15 TGFBR2 TGM1 TGM5 TGM6 THBD THBS3 THEM5 THSD7B TIA1 TIMCC TIMM13 TIMM17A TINAG TKT
TLCD3A TLE4 TLR7 TLR9 TLX3 TM9SF2 TMBIM6 TMC2 TMED2 TMED4 TMED9 TMEM132C TMEM147 TMEM14C TMEM154 TMEM156 TMEM167A TMEM167B TMEM179B TMEM182 TMEM184A TMEM185A TMEM200A TMEM230 TMEM233
TMEM256 TMEM259 TMEM26 TMEM50A TMEM54 TMEM59 TMEM63A TMEM74 TMEM80 TMEM9 TMIGD1 TMOD3 TMPRSS11B TMPRSS9 TMSB10 TNFRSF1A TNFRSF25 TNFSF18 TNFSF4 TOB1 TOM1 TOMM20 TOMM6 TOMM7 TOP1MT
TP53AIP1 TPD52L2 TPGS1 TPH2 TPPP2 TPT1 TRABD TRABD2A TRAP1 TRAPPC1 TRAPPC2L TRAPPC3 TREM1 TREML2 TRH TRIM25 TRIM29 TRIM49C TRIM55 TRIM67 TRIP10 TRIP12 TRIT1 TRPA1 TRPM6
TRPM7 TSC22D1 TSHZ3 TSNARE1 TSPAN1 TSPAN16 TSPAN3 TSPAN32 TTBK1 TTC39C TTL TTLL6 TTLL7 TUBG2 TUBGCP6 TUFM TULP2 TUT1 TVP23A TXLNA TYRO3 U2AF1 U2AF1L4 UBA2 UBE2D3
UBE2H UBE2J2 UBE2U UBE2V1 UBE3B UBL5 UBQLN4 UBTD1 UCN3 UCP3 UGP2 ULK1 UPF1 UQCR10 UQCRB UQCRC1 UQCRFS1 UQCRQ USF1 USH1G USP19 USP21 USP44 UTS2B VAMP3
VANGL2 VARS1 VASH2 VASP VAV3 VCP VEGFB VHL VMO1 VPS13D VPS29 VPS52 VRTN VSIG10L VSNL1 VSTM5 VSX2 VWA5B1 WAPL WARS1 WBP2NL WDFY2 WDR70 WDR82 WDR83OS
WEE2 WFDC12 WNT3 WNT8A WT1 XAF1 XK XRCC6 XRN2 YBX1 YME1L1 YPEL1 YPEL3 YPEL4 YPEL5 YWHAZ YY2 ZBTB10 ZBTB35 ZBTB7B ZBTB8A ZC2HC1A ZCCHC3 ZCCHC8 ZCRB1
ZCWPW2 ZDHHC16 ZER1 ZFHX4 ZFP36 ZFPM2 ZG16B ZGRF1 ZHX1 ZMYM2 ZMYND19 ZNF165 ZNF207 ZNF233 ZNF273 ZNF280A ZNF280D ZNF302 ZNF335 ZNF431 ZNF454 ZNF474 ZNF488 ZNF561 ZNF618
ZNF66 ZNF699 ZNF70 ZNF709 ZNF792 ZNF80 ZNF804A ZNF831 ZNF875 ZRANB3 ZSCAN20 ZZZ3
